Imerslund-Grasbeck syndrome
Homo sapiens, Enrichr library Rare Diseases AutoRIF Gene Lists

Set type: genes associated with a disease
Resource: https://amp.pharm.mssm.edu/geneshot/

Genes (27):
EML1, CD320, MRC1, HBA2, TCN1, EGF, BMP1, C1S, CUBN, NUCLEOLIN, PAH, VIT, C3, LRP2, MTHFR, C1R, CBLB, CBL, TCN2, CCDC88A, CBLC, MMAA, MAG, MAL, CBLIF,
AMN, C2
